abnormal birth weight
Mus musculus (genes given as human orthologs), Harmonizome dataset MPO Gene-Phenotype Associations

anomaly in average weight at birth compared to controls (Mammalian Phenotype Ontology, MP_0009672)

Link: http://www.informatics.jax.org/searches/Phat.cgi?id=MP:0009672
Set type: phenotype
Association: gene-phenotype associations from phenotyping studies of knockout mice
Measurement: association by various assays depending on phenotype

Genes (88):
- ABCA12 (ATP binding cassette subfamily A member 12)
- ABHD5 (abhydrolase domain containing 5, lysophosphatidic acid acyltransferase)
- ADRA2B (adrenoceptor alpha 2B)
- ADRM1 (ADRM1 26S proteasome ubiquitin receptor)
- ALKBH1 (alkB homolog 1, histone H2A dioxygenase)
- ANK1 (ankyrin 1)
- APEX2 (apurinic/apyrimidinic endodeoxyribonuclease 2)
- AZIN1 (antizyme inhibitor 1)
- BCL11B (BCL11 transcription factor B)
- BMP7 (bone morphogenetic protein 7)
- BRCA2 (BRCA2 DNA repair associated)
- BUB1 (BUB1 mitotic checkpoint serine/threonine kinase)
- CDO1 (cysteine dioxygenase type 1)
- CEBPA (CCAAT enhancer binding protein alpha)
- CHST14 (carbohydrate sulfotransferase 14)
- CITED1 (Cbp/p300 interacting transactivator with ED-rich tail 1)
- CLP1 (cleavage factor polyribonucleotide kinase subunit 1)
- CYP7A1 (cytochrome P450 family 7 subfamily A member 1)
- DGAT2 (diacylglycerol O-acyltransferase 2)
- DGKD (diacylglycerol kinase delta)
- DHCR7 (7-dehydrocholesterol reductase)
- DNAJC6 (DnaJ heat shock protein family (Hsp40) member C6)
- DNM2 (dynamin 2)
- DNMT3B (DNA methyltransferase 3 beta)
- DUSP16 (dual specificity phosphatase 16)
- EIF4E2 (eukaryotic translation initiation factor 4E family member 2)
- ELOVL1 (ELOVL fatty acid elongase 1)
- ERBB3 (erb-b2 receptor tyrosine kinase 3)
- ERRFI1 (ERBB receptor feedback inhibitor 1)
- ESR1 (estrogen receptor 1)
- ESRRG (estrogen related receptor gamma)
- FREM2 (FRAS1 related extracellular matrix 2)
- GBA1 (glucosylceramidase beta 1)
- GDF5 (growth differentiation factor 5)
- GGA1 (golgi associated, gamma adaptin ear containing, ARF binding protein 1)
- GGA2 (golgi associated, gamma adaptin ear containing, ARF binding protein 2)
- GGA3 (golgi associated, gamma adaptin ear containing, ARF binding protein 3)
- GHR (growth hormone receptor)
- GLIS3 (GLIS family zinc finger 3)
- GNAS (GNAS complex locus)
- GRID2 (glutamate ionotropic receptor delta type subunit 2)
- HELLS (helicase, lymphoid specific)
- HIPK2 (homeodomain interacting protein kinase 2)
- HMGA2 (high mobility group AT-hook 2)
- HNRNPD (heterogeneous nuclear ribonucleoprotein D)
- HSD17B2 (hydroxysteroid 17-beta dehydrogenase 2)
- IGF1 (insulin like growth factor 1)
- IGF1R (insulin like growth factor 1 receptor)
- IGF2 (insulin like growth factor 2)
- IGF2BP1 (insulin like growth factor 2 mRNA binding protein 1)
- IGF2R (insulin like growth factor 2 receptor)
- IGFBP4 (insulin like growth factor binding protein 4)
- ILF3 (interleukin enhancer binding factor 3)
- IRS1 (insulin receptor substrate 1)
- KDM6A (lysine demethylase 6A)
- KIF1A (kinesin family member 1A)
- KRT16 (keratin 16)
- LIN28A (lin-28 RNA binding posttranscriptional regulator A)
- MAPK6 (mitogen-activated protein kinase 6)
- MYC (MYC proto-oncogene, bHLH transcription factor)
- MYCBP2 (MYC binding protein 2)
- NCOA6 (nuclear receptor coactivator 6)
- NEK7 (NIMA related kinase 7)
- NRDC (nardilysin convertase)
- PAPPA2 (pappalysin 2)
- PDS5A (PDS5 cohesin associated factor A)
- PEX7 (peroxisomal biogenesis factor 7)
- PGF (placental growth factor)
- PKDCC (protein kinase domain containing, cytoplasmic)
- PLAGL1 (PLAG1 like zinc finger 1)
- POLB (DNA polymerase beta)
- PTP4A2 (protein tyrosine phosphatase 4A2)
- PYGO2 (pygopus family PHD finger 2)
- RRAGA (Ras related GTP binding A)
- RUNX2 (RUNX family transcription factor 2)
- RYR1 (ryanodine receptor 1)
- SC5D (sterol-C5-desaturase)
- SEC23B (SEC23 homolog B, COPII component)
- SHOX2 (SHOX homeobox 2)
- SLC34A1 (solute carrier family 34 member 1)
- SNRPN (small nuclear ribonucleoprotein polypeptide N)
- SOX11 (SRY-box transcription factor 11)
- TCF7L2 (transcription factor 7 like 2)
- TSN (translin)
- USF2 (upstream transcription factor 2, c-fos interacting)
- UTF1 (undifferentiated embryonic cell transcription factor 1)
- WDR48 (WD repeat domain 48)
- XIRP2 (xin actin binding repeat containing 2)
